Transcription factor: ZBED5 (zinc finger BED-type containing 5)
Species: Homo sapiens
Database: ChEA3 tissue library, pancreas
Content: genes co-expressed with the factor in samples of this tissue

Co-expressed genes (300):
EIF4G2, RP11-566K19.5, NIPA1, CA8, OSTM1, PCDHB6, FOXO1B, ZNF780B, MED29, HOXC12, RP11-561N12.5, HMX3, RP11-126O22.1, BARX1, B4GALT6, PRR35, CARD18, HOXC10, GNA12, ACOT12, HHIPL2, PSMC4, TARDBP, TRPC1, ZNF365,
CCP110, RP11-561N12.6, POPDC1, AKT2, PERP, DPY19L2, MAP7D2, PAF1, ESX1, ZBTB24, CHD5, ZNHIT6, SSX2IP, RTN4, CFAP418, HOXC13, TIMM50, FBL, DPY19L2P1, KCNMA1, ASS1P12, CHIC1, EID2, CDKL2, ELOVL2,
WSB2, KRR1, AP3M1, FBXW11, RPS16, SHTN1, SPPL2A, SUPT5H, RPF1, CTBS, FBXO17, RP1-302G2.5, IMPA1, PHKA1, SLC29A1, PHTF2, CTB-14A14.2, LRP11, ASCC1, FBXO10, DHX32, HTATSF1, POPDC3, HMX2, FAABTP,
TDRD5, REEP3, GGA2, PAFAH1B1, TMEM278, KCNQ5, ATP6V1C1, GOPC, SIRT1, DDX43, SLC35F3, PDE3B, TBX1, H3P4, NUP98, TMEM26, CEND1, MYEF2, BTBD1, VAX1, FAM135A, PBX3, ERMARD, PPP2R2C, CEP20,
CHN1, SAMD4B, TP53TG3B, RRN3, SS18, C5orf24, PCDHB17P, HECTD2, STK32B, HLTF, GJA3, DCLRE1A, KPNA1, SNRPCP3, FBXO27, ZNF569, DLL3, RP11-71B7.1, PTGR3, SLC26A2, MAP2, CTR9, CTC-493P15.2, ABLIM1, MCOLN3,
CEBPZOS, TMEM9B, PRPS1, RP11-126O22.2, LAMP2, RP11-126O22.9, PTCHD3, KIAA0319, MANEA, EIF3K, CCT6A, KIF25, NXPE3, RP11-126O22.11, ARCN1, MLNR, TRIM6, RP11-585F1.6, RBM24, EPM2AIP1, RP11-125H8.1, EIF5A2, AC069282.6, MRTFB, MYO5A,
OCRL, HS2ST1, MTMR7, RP11-126O22.10, NHLRC2, BEND6, KIFBP, PAX6, PGR, PPP4R4, SPIRE1, TMSB4XP3, EIF3EP1, CHUK, ZNF878, FAM91A1, MSL2, HS6ST3, RNF38, ENAM, PFN2, HOXC11, C10orf88, FAR2P2, CEP85,
GPR135, TSLIG3B, STX2, ICE2, EML1, HTR1B, NRG2, EIF4A2P2, TSPYL5, KIF5A, RGPD6, DNAJA1, MAP3K2, SIK3, PLEKHG2, RP11-126O22.8, CYB5R2, YWHAQ, KHSRPP1, RPSAP65, CLVS2, TGOLN2, NOMO1, RP11-126O22.7, SLC10A4,
TMEM255A, LATS1, CNNM1, AAGAB, LPGAT1, ZC3H7A, RAB11FIP2, TBC1D30, ZDHHC23, B4GALNT1, SPMIP11, IDS, RP3-525L6.2, ZNF507, RP11-146E13.5, BIRC2, YTHDF3, ZBTB5, TWF1, ARL6, RP11-501C14.7, GPR75, KLHL42, PAX2, LARP4,
RP11-145E5.5, BBIP1, LL0XNC01-116E7.1, PRKAA2, FBXO30, BNIP3P39, OR1F2P, NIPA2, SCN8A, RP11-535M15.2, GFOD3P, PRAME, LONRF2, GPRASP3, TP53TG3C, BMPR1A, LXN, OOEP, RP11-494O16.3, PITX3, DSTN, CYP26C1, RP11-1223D19.1, IPO7, ATP13A3,
RP11-110I1.5, RGS7, CYP1B1, ST8SIA3, SEC63, LIG4, AC008427.2, ZNF546, UBR3, TNKS2, ZNF354A, CIMAP1D, STXBP1, OSGIN2, VBP1, RMP64, CRIPTOP7, ZSWIM5, RP11-723O4.6, PCDHA5, GARIN2, MT1L, SCRN1, RGS20, PSAP,
AGFG1, ENPP2, EOGT, AC006539.3, NUS1, ELL2, LYARP1, AC079741.2, ACTR2, DNAI1, TCAM1P, ZNF146, NRIP3, SLC4A8, RP11-126O22.3, ARMCX4, PHF10, RP11-435F17.3, SLC36A4, EIF3J, KCMF1, QNG1, RPL29P23, LRRC8C, BPNT2
